microRNA set: proximal promoter sequence-specific DNA binding
Species: Homo sapiens
Database: miEAA, miRPathDB GO Molecular function mature

microRNAs (107):
- hsa-let-7f-2-3p
- hsa-miR-101-3p
- hsa-miR-106a-5p
- hsa-miR-106b-5p
- hsa-miR-10a-3p
- hsa-miR-10b-5p
- hsa-miR-1181
- hsa-miR-1185-1-3p
- hsa-miR-1185-2-3p
- hsa-miR-125a-5p
- hsa-miR-125b-5p
- hsa-miR-126-3p
- hsa-miR-1277-5p
- hsa-miR-128-3p
- hsa-miR-130a-3p
- hsa-miR-130b-3p
- hsa-miR-135a-5p
- hsa-miR-135b-5p
- hsa-miR-138-5p
- hsa-miR-140-5p
- hsa-miR-144-3p
- hsa-miR-145-5p
- hsa-miR-149-5p
- hsa-miR-155-5p
- hsa-miR-15a-5p
- hsa-miR-17-5p
- hsa-miR-182-5p
- hsa-miR-18a-5p
- hsa-miR-190a-3p
- hsa-miR-196b-5p
- hsa-miR-198
- hsa-miR-199a-5p
- hsa-miR-19a-3p
- hsa-miR-19b-3p
- hsa-miR-200a-3p
- hsa-miR-200a-5p
- hsa-miR-200b-3p
- hsa-miR-200b-5p
- hsa-miR-200c-3p
- hsa-miR-203a-3p
- hsa-miR-204-5p
- hsa-miR-205-5p
- hsa-miR-206
- hsa-miR-20a-5p
- hsa-miR-21-5p
- hsa-miR-210-3p
- hsa-miR-211-5p
- hsa-miR-2110
- hsa-miR-214-3p
- hsa-miR-22-3p
- hsa-miR-223-3p
- hsa-miR-2277-5p
- hsa-miR-26a-5p
- hsa-miR-27a-3p
- hsa-miR-29a-3p
- hsa-miR-29b-3p
- hsa-miR-29c-3p
- hsa-miR-30c-5p
- hsa-miR-30d-5p
- hsa-miR-31-5p
- hsa-miR-3117-3p
- hsa-miR-3144-5p
- hsa-miR-3184-5p
- hsa-miR-320c
- hsa-miR-324-5p
- hsa-miR-326
- hsa-miR-33a-5p
- hsa-miR-33b-5p
- hsa-miR-34a-5p
- hsa-miR-34c-5p
- hsa-miR-3683
- hsa-miR-3692-3p
- hsa-miR-374a-5p
- hsa-miR-378a-3p
- hsa-miR-410-3p
- hsa-miR-423-5p
- hsa-miR-429
- hsa-miR-4467
- hsa-miR-449a
- hsa-miR-4536-3p
- hsa-miR-4652-5p
- hsa-miR-4708-3p
- hsa-miR-4755-5p
- hsa-miR-485-3p
- hsa-miR-488-5p
- hsa-miR-491-5p
- hsa-miR-5011-5p
- hsa-miR-517b-3p
- hsa-miR-519a-3p
- hsa-miR-519b-3p
- hsa-miR-519c-3p
- hsa-miR-539-3p
- hsa-miR-543
- hsa-miR-548at-5p
- hsa-miR-574-3p
- hsa-miR-592
- hsa-miR-605-5p
- hsa-miR-6069
- hsa-miR-6512-5p
- hsa-miR-6781-5p
- hsa-miR-6810-5p
- hsa-miR-6832-3p
- hsa-miR-6835-3p
- hsa-miR-9-5p
- hsa-miR-92a-1-5p
- hsa-miR-92a-2-5p
- hsa-miR-93-5p
